Organism: Aspergillus nidulans FGSC A4
Source: Gene Ontology annotations
Aspect: molecular function
Evidence codes: IBA biological aspect of ancestor; IEA electronic annotation

Genes annotated directly (2):
- ANIA_03415 (ADP-ribosylglycohydrolase family protein): enables, IEA
- ANIA_04010 (ADP-ribosylglycohydrolase family protein): enables, IBA; IEA

GO term: poly(ADP-ribose) glycohydrolase activity
Catalysis of the hydrolysis of poly(ADP-ribose) at glycosidic (1''-2') linkage of ribose-ribose bond to produce free ADP-ribose.
Identifier: GO:0004649
Parent terms: is a hydrolase activity, hydrolyzing O-glycosyl compounds
